AAK1 (AP2 associated kinase 1)
Homo sapiens, KEA3, ARCHS4.coexp library

Content: genes co-expressed with the kinase across public RNA-seq samples

Co-expressed genes (300):
FBXO15, SYN1, DISP2, SCN3B, SMG1, ANK3, FAM221A, MYCBP2, GABPB2, SBF2, RBFOX1, ANK2, PARP15, AKAP11, VPS13B, CNKSR3, ZBTB25, NRXN3, KCNT1, CADM2, RAPGEF4, CREG2, NAPB, RUNDC3A, ATP9B,
ZBTB37, INTU, MYORG, KIAA1328, TSLIG3C, SLC16A7, GPRASP2, VPS13C, MDM4, KALRN, KMT2C, RILPL1, SLC8A1, N4BP2L2, SV2B, SHC3, SCN8A, MACF1, CDKL5, NEGR1, RNF115, MPV17L, SNAP91, KCNB1, FRRS1L,
HTN1, TRMT9B, ZNF445, ASB3, PCDHA4, GRIN1, ZNF562, KCNJ9, SHISA9, FRK, OPHN1, CAMK1D, TTC7B, CACNB4, CHL1, HIVEP2, ZNF556, CHD5, REPS2, SFT2D2, ATP2B2, CAMK2B, ANKRD36, AKR1B15, ARHGEF9,
KIF5A, POLR2J3, PCSK7, PHC3, TMEM212, CSPG4P12, DPY19L2P1, ADAMTSL3, NAP1L2, NFAT5, KPNA5, KIAA0513, CACNA1A, HTN3, CNKSR2, SULT4A1, ZNF891, ACOT11, SGIP1, ACBD7, PPM1K, ZNF37A, PKD1L2, LONRF2, CELF2,
HLA-DQA1, FAM228B, ANKS1B, OPRD1, KMT2A, SZT2, BLTP1, CCDC30, TOGARAM2, ZNF587, ABCA9, SLC6A17, MCF2L2, CAMK2A, BLOC1S6, SLITRK5, WDFY3, MIPOL1, RYR3, ZNF506, ATXN3, SYNE1, ZNF8, SLC12A5, CYP46A1,
SRCIN1, MGAT4C, KLRD1, STX1B, TAOK1, TMOD2, VPS53, CLIP1, DIRAS2, PPFIA2, ZNF26, UNC13A, AKAP6, SPATA6L, USP8, ARID1B, NEDD4, SORCS3, TCF23, EYS, PEX26, GPR137C, ADAM22, MYO5A, RNF112,
TIGD1, LRRC57, ZNF264, KCNC4, SLC17A7, OPA3, CACNA1C, HERC1, GRIN2A, SULT1B1, AK5, VAMP2, PHF24, SLC7A14, NMNAT2, CCDC125, B3GAT1, FRMPD4, HELB, ASTN2, HERC2P5, HERC2P8, MRTFB, TNRC6B, SYP,
ARHGAP26, CHST12, DOCK3, GOLGA7B, DDHD1, HPCAL4, DLGAP1, TMEM45A, ATM, TBC1D8B, UNC13C, DNAJC6, SLC4A10, PLCB1, DLG2, GRM5, GADL1, ACSL6, ORC4, NDRG4, RIMS2, WTIP, ZBTB20, MYT1L, NTRK3,
CFAP54, CFLAR, GPR18, SLFN12L, ASH1L, BSN, SCAI, MTURN, OPCML, TMEM132D, RASGRF2, LRCH3, MBD5, XKR4, SCN2A, KCNV1, ZNF483, BEND6, METTL21A, MORC4, ZNF37BP, CLN5, CYB5R4, IDS, KCNA2,
CALM1, ASPA, ZNF382, SLC35E3, TMEM182, SYT1, PPP2R2C, SMG1P1, UNC80, HCN1, CACNA1D, DNM1, GABBR1, ZBTB8B, CAMK2N1, GRIN2B, TPH2, MYLK3, UTRN, AP4S1, PUS7L, FSIP2, RBFOX3, HOOK3, WDPCP,
ZNF365, ZNF793, CCDC122, FBXL20, MAGI2, CYSLTR1, ADAM32, KCNC2, SPTLC3, PSD3, ABCC9, CFAP69, GABBR2, SNAP25, SCN2B, GABRA4, KIR3DX1, ZNF471, B4GALNT2, SYN2, TCAF2, RASEF, SMAD2, KIAA1549L, LPP,
CCDC144A, CYB5R5, PRKCB, HNRNPA1P54, RPH3A, ZSCAN30, RPS6KA5, CA5A, MAP1A, OLA1P3, HECTD4, C2CD3, GK5, INO80C, PCLO, AGO3, GNAO1, STXBP1, ODF2L, PEAK1, YIPF4, ZNF280D, RPAP2, GSTO2, ATP2B3
